tube closure (GO:0060606)
Mus musculus, miEAA, GO Annotations indirect mature

microRNAs (4):
- mmu-miR-1192
- mmu-miR-146a-5p
- mmu-miR-26a-5p
- mmu-miR-495-3p
